# lactosylceramide 1,3-N-acetyl-beta-D-glucosaminyltransferase activity

Organism: Bos taurus
Source: Gene Ontology annotations
Aspect: molecular function
Evidence codes: IEA electronic annotation

Catalysis of the reaction: a beta-D-Gal-(1->4)-beta-D-Glc-(1<->1)-Cer(d18:1(4E)) + UDP-N-acetyl-alpha-D-glucosamine = a beta-D-GlcNAc-(1->3)-beta-D-Gal-(1->4)-beta-D-Glc-(1<->1)-Cer(d18:1(4E)) + H+ + UDP.

Genes annotated directly (1):
- B3GNT5 (UDP-GlcNAc:betaGal beta-1,3-N-acetylglucosaminyltransferase 5): enables, IEA

Identifier: GO:0047256
Parent terms: is a acetylglucosaminyltransferase activity
